# regulation of cellular response to heat

Organism: Homo sapiens
Source: Harmonizome dataset GO Biological Process Annotations 2025
Set type: biological process
Association: gene-biological process associations from curated gene annotations
Measurement: association by literature curation

Any process that modulates the frequency, rate or extent of cellular response to heat. (Gene Ontology, GO_1900034)

Genes (16):
- ATM (ATM serine/threonine kinase)
- CHORDC1 (cysteine and histidine rich domain containing 1)
- CREBBP (CREB binding lysine acetyltransferase)
- DNAJB1 (DnaJ heat shock protein family (Hsp40) member B1)
- DNAJB6 (DnaJ heat shock protein family (Hsp40) member B6)
- DNAJC2 (DnaJ heat shock protein family (Hsp40) member C2)
- DNAJC7 (DnaJ heat shock protein family (Hsp40) member C7)
- EP300 (EP300 lysine acetyltransferase)
- GSK3B (glycogen synthase kinase 3 beta)
- HSF1 (heat shock transcription factor 1)
- IER5 (immediate early response 5)
- MAPKAPK2 (MAPK activated protein kinase 2)
- MAPT (microtubule associated protein tau)
- MTOR (mechanistic target of rapamycin kinase)
- SERPINA2 (serpin family A member 2 (gene/pseudogene))
- SIRT1 (sirtuin 1)

Link: http://amigo.geneontology.org/amigo/term/GO:1900034
